Set: methanol CTD 00005338
Species: Homo sapiens
Database: Enrichr library DSigDB
Set type: genes related to a drug: targets, kinase assay hits, perturbation signatures and literature links
Resource: http://tanlab.ucdenver.edu/DSigDB/DSigDBv1.0/

Genes (14):
ACHE ADH1A ADH1B ADH1C CSF2 ESR1 IFNG IL1B IL2 NFATC2 NFE2L2 PTGS2 SULT1A1 TNF
